microRNA set: retinal cone cell apoptotic process (GO:0097474)
Species: Mus musculus
Database: miEAA, GO Annotations indirect mature

microRNAs (8):
- mmu-miR-145a-5p
- mmu-miR-190a-5p
- mmu-miR-214-3p
- mmu-miR-344b-3p
- mmu-miR-465a-5p
- mmu-miR-465b-5p
- mmu-miR-465c-5p
- mmu-miR-712-5p
